Human Papilloma Virus Infection
Homo sapiens, miEAA, HMDD precursor

microRNAs (19):
- hsa-let-7a-5p
- hsa-mir-1286
- hsa-mir-1287
- hsa-mir-1290
- hsa-mir-145
- hsa-mir-146a
- hsa-mir-150
- hsa-mir-155
- hsa-mir-15a
- hsa-mir-203a
- hsa-mir-205
- hsa-mir-214
- hsa-mir-27a
- hsa-mir-3144
- hsa-mir-34a
- hsa-mir-432
- hsa-mir-641
- hsa-mir-875
- hsa-mir-95
